# Spleen_CT1_Plasma Cell

Organism: Homo sapiens
Source: Harmonizome dataset HuBMAP ASCT+B Augmented with RNA-seq Coexpression
Set type: cell type
Association: gene-cell type associations from curated genetic association studies
Measurement: association by various assays and literature curation

Genes (7):
CD27, CXCR4, IRF4, JCHAIN, KRT20, SDC1, XBP1
